GO term: basolateral protein secretion
Species: Mus musculus
Database: Gene Ontology annotations
Description: The controlled release of proteins from a cell at the sides which interface adjacent cells and near the base.
Identifier: GO:0110010
Parent terms: is a protein secretion
Aspect: biological process
Evidence codes: IEA electronic annotation; ISO sequence orthology; NAS non-traceable author statement

Genes annotated directly (5):
- Ap1b1 (adaptor protein complex AP-1, beta 1 subunit): involved in, NAS PMID:27057418
- Ap1g1 (adaptor protein complex AP-1, gamma 1 subunit): involved in, NAS PMID:27057418
- Ap1m2 (adaptor protein complex AP-1, mu 2 subunit): involved in, NAS PMID:27057418
- Ap1s1 (adaptor protein complex AP-1, sigma 1): involved in, NAS PMID:27057418
- Slc4a8 (solute carrier family 4 (anion exchanger), member 8): involved in, ISO; IEA

Complexes and other annotated entities (1):
- Endothelial AP-1 Adaptor complex, sigma1a variant: involved in, NAS PMID:27057418
